Organism: Homo sapiens
Source: miEAA, GO Annotations indirect mature

microRNAs (231):
hsa-miR-1193, hsa-miR-1200, hsa-miR-122-5p, hsa-miR-122b-5p, hsa-miR-1247-3p, hsa-miR-1271-5p, hsa-miR-1277-5p, hsa-miR-1278, hsa-miR-1290, hsa-miR-1303, hsa-miR-1304-3p, hsa-miR-1306-5p, hsa-miR-138-2-3p, hsa-miR-142-3p, hsa-miR-142-5p, hsa-miR-149-5p, hsa-miR-150-5p, hsa-miR-1537-3p, hsa-miR-155-5p, hsa-miR-15a-3p, hsa-miR-16-1-3p, hsa-miR-16-5p, hsa-miR-181b-2-3p, hsa-miR-181b-3p, hsa-miR-1827,
hsa-miR-183-5p, hsa-miR-18a-3p, hsa-miR-190a-3p, hsa-miR-1910-3p, hsa-miR-1911-5p, hsa-miR-1913, hsa-miR-1915-3p, hsa-miR-193b-3p, hsa-miR-193b-5p, hsa-miR-197-3p, hsa-miR-1972, hsa-miR-1976, hsa-miR-21-5p, hsa-miR-219b-3p, hsa-miR-223-3p, hsa-miR-2392, hsa-miR-23a-5p, hsa-miR-23b-5p, hsa-miR-24-3p, hsa-miR-2467-3p, hsa-miR-2682-3p, hsa-miR-302f, hsa-miR-3116, hsa-miR-3135b, hsa-miR-3159,
hsa-miR-3163, hsa-miR-3174, hsa-miR-3178, hsa-miR-3187-3p, hsa-miR-324-3p, hsa-miR-335-3p, hsa-miR-335-5p, hsa-miR-3612, hsa-miR-3613-3p, hsa-miR-3652, hsa-miR-3655, hsa-miR-3663-5p, hsa-miR-3674, hsa-miR-374c-5p, hsa-miR-377-5p, hsa-miR-378a-5p, hsa-miR-3924, hsa-miR-3940-5p, hsa-miR-425-5p, hsa-miR-4255, hsa-miR-4257, hsa-miR-4264, hsa-miR-4279, hsa-miR-4284, hsa-miR-4303,
hsa-miR-4324, hsa-miR-4420, hsa-miR-4430, hsa-miR-4433a-3p, hsa-miR-4435, hsa-miR-4455, hsa-miR-4485-5p, hsa-miR-4507, hsa-miR-4528, hsa-miR-4639-5p, hsa-miR-4649-3p, hsa-miR-4650-5p, hsa-miR-4682, hsa-miR-4695-5p, hsa-miR-4697-3p, hsa-miR-4701-5p, hsa-miR-4716-5p, hsa-miR-4722-3p, hsa-miR-4724-5p, hsa-miR-4726-3p, hsa-miR-4735-5p, hsa-miR-4740-3p, hsa-miR-4743-5p, hsa-miR-4746-3p, hsa-miR-4755-3p,
hsa-miR-4762-3p, hsa-miR-4768-3p, hsa-miR-4772-3p, hsa-miR-4775, hsa-miR-4781-3p, hsa-miR-4785, hsa-miR-4793-5p, hsa-miR-483-5p, hsa-miR-498-5p, hsa-miR-5000-5p, hsa-miR-5007-3p, hsa-miR-501-5p, hsa-miR-5011-5p, hsa-miR-504-3p, hsa-miR-5091, hsa-miR-511-3p, hsa-miR-516a-5p, hsa-miR-5189-3p, hsa-miR-5196-3p, hsa-miR-544b, hsa-miR-548a-3p, hsa-miR-548a-5p, hsa-miR-548ab, hsa-miR-548ac, hsa-miR-548ad-5p,
hsa-miR-548ae-3p, hsa-miR-548ae-5p, hsa-miR-548ah-3p, hsa-miR-548aj-3p, hsa-miR-548ak, hsa-miR-548am-3p, hsa-miR-548am-5p, hsa-miR-548ap-5p, hsa-miR-548aq-3p, hsa-miR-548aq-5p, hsa-miR-548ar-3p, hsa-miR-548ar-5p, hsa-miR-548as-5p, hsa-miR-548at-3p, hsa-miR-548au-5p, hsa-miR-548av-5p, hsa-miR-548ay-3p, hsa-miR-548ay-5p, hsa-miR-548az-3p, hsa-miR-548b-5p, hsa-miR-548bb-3p, hsa-miR-548bb-5p, hsa-miR-548c-5p, hsa-miR-548d-3p, hsa-miR-548d-5p,
hsa-miR-548e-3p, hsa-miR-548f-3p, hsa-miR-548h-3p, hsa-miR-548h-5p, hsa-miR-548i, hsa-miR-548j-3p, hsa-miR-548j-5p, hsa-miR-548k, hsa-miR-548l, hsa-miR-548o-5p, hsa-miR-548s, hsa-miR-548w, hsa-miR-548x-3p, hsa-miR-548y, hsa-miR-548z, hsa-miR-551b-5p, hsa-miR-5580-3p, hsa-miR-559, hsa-miR-5590-3p, hsa-miR-562, hsa-miR-568, hsa-miR-5702, hsa-miR-5739, hsa-miR-580-5p, hsa-miR-588,
hsa-miR-590-3p, hsa-miR-605-5p, hsa-miR-6073, hsa-miR-6083, hsa-miR-6086, hsa-miR-6131, hsa-miR-622, hsa-miR-624-5p, hsa-miR-635, hsa-miR-642a-3p, hsa-miR-642b-3p, hsa-miR-6499-5p, hsa-miR-650, hsa-miR-651-5p, hsa-miR-6511a-5p, hsa-miR-653-3p, hsa-miR-655-3p, hsa-miR-660-3p, hsa-miR-661, hsa-miR-664a-3p, hsa-miR-665, hsa-miR-6727-3p, hsa-miR-6747-3p, hsa-miR-6764-5p, hsa-miR-6768-5p,
hsa-miR-6774-5p, hsa-miR-6778-3p, hsa-miR-6780b-3p, hsa-miR-6781-3p, hsa-miR-6790-3p, hsa-miR-6807-5p, hsa-miR-6808-5p, hsa-miR-6809-5p, hsa-miR-6821-3p, hsa-miR-6822-3p, hsa-miR-6839-3p, hsa-miR-6840-3p, hsa-miR-6843-3p, hsa-miR-6848-3p, hsa-miR-6867-5p, hsa-miR-6872-3p, hsa-miR-6886-3p, hsa-miR-6890-3p, hsa-miR-6893-5p, hsa-miR-744-5p, hsa-miR-760, hsa-miR-7977, hsa-miR-8054, hsa-miR-8057, hsa-miR-873-5p,
hsa-miR-921, hsa-miR-935, hsa-miR-937-5p, hsa-miR-938, hsa-miR-940, hsa-miR-96-5p

microRNA set: aspartic endopeptidase activity, intramembrane cleaving (GO:0042500)
